microRNA set: pyridoxal phosphate binding (GO:0030170)
Species: Homo sapiens
Database: miEAA, GO Annotations indirect mature

microRNAs (401):
hsa-let-7a-5p, hsa-let-7c-3p, hsa-miR-1-3p, hsa-miR-101-3p, hsa-miR-103a-3p, hsa-miR-106b-3p, hsa-miR-10a-5p, hsa-miR-1202, hsa-miR-122-3p, hsa-miR-1224-3p, hsa-miR-1227-3p, hsa-miR-1234-3p, hsa-miR-124-3p, hsa-miR-124-5p, hsa-miR-1252-3p, hsa-miR-1252-5p, hsa-miR-125b-5p, hsa-miR-126-5p, hsa-miR-1260a, hsa-miR-1260b, hsa-miR-1270, hsa-miR-1271-3p, hsa-miR-1277-5p, hsa-miR-128-3p, hsa-miR-129-5p,
hsa-miR-1292-3p, hsa-miR-1297, hsa-miR-1304-5p, hsa-miR-132-3p, hsa-miR-134-3p, hsa-miR-1343-3p, hsa-miR-1343-5p, hsa-miR-139-3p, hsa-miR-140-3p, hsa-miR-141-5p, hsa-miR-143-3p, hsa-miR-145-5p, hsa-miR-1468-3p, hsa-miR-149-3p, hsa-miR-149-5p, hsa-miR-150-5p, hsa-miR-155-5p, hsa-miR-15a-5p, hsa-miR-15b-5p, hsa-miR-16-2-3p, hsa-miR-16-5p, hsa-miR-181a-5p, hsa-miR-1827, hsa-miR-186-3p, hsa-miR-186-5p,
hsa-miR-188-3p, hsa-miR-18a-5p, hsa-miR-18b-5p, hsa-miR-1910-3p, hsa-miR-1914-3p, hsa-miR-192-5p, hsa-miR-193a-5p, hsa-miR-193b-3p, hsa-miR-195-3p, hsa-miR-195-5p, hsa-miR-196a-5p, hsa-miR-203a-3p, hsa-miR-203a-5p, hsa-miR-2054, hsa-miR-20a-5p, hsa-miR-20b-3p, hsa-miR-2115-5p, hsa-miR-2116-3p, hsa-miR-214-3p, hsa-miR-214-5p, hsa-miR-215-5p, hsa-miR-218-5p, hsa-miR-219a-5p, hsa-miR-221-5p, hsa-miR-224-3p,
hsa-miR-2278, hsa-miR-24-3p, hsa-miR-2467-3p, hsa-miR-26a-5p, hsa-miR-26b-5p, hsa-miR-2861, hsa-miR-302a-5p, hsa-miR-302f, hsa-miR-30a-5p, hsa-miR-3121-3p, hsa-miR-3127-3p, hsa-miR-3136-3p, hsa-miR-3145-5p, hsa-miR-3148, hsa-miR-3150a-3p, hsa-miR-3153, hsa-miR-3156-3p, hsa-miR-3157-5p, hsa-miR-3174, hsa-miR-3175, hsa-miR-3177-5p, hsa-miR-3180-5p, hsa-miR-3184-5p, hsa-miR-3187-3p, hsa-miR-3188,
hsa-miR-3190-3p, hsa-miR-3190-5p, hsa-miR-32-3p, hsa-miR-3200-3p, hsa-miR-3202, hsa-miR-323b-3p, hsa-miR-324-5p, hsa-miR-335-3p, hsa-miR-335-5p, hsa-miR-339-5p, hsa-miR-33a-5p, hsa-miR-33b-5p, hsa-miR-342-3p, hsa-miR-34a-5p, hsa-miR-34b-3p, hsa-miR-34c-5p, hsa-miR-3529-5p, hsa-miR-3606-5p, hsa-miR-3612, hsa-miR-3613-3p, hsa-miR-3614-5p, hsa-miR-3619-5p, hsa-miR-3646, hsa-miR-3651, hsa-miR-3662,
hsa-miR-3672, hsa-miR-3675-3p, hsa-miR-3689d, hsa-miR-370-5p, hsa-miR-371a-5p, hsa-miR-371b-5p, hsa-miR-372-5p, hsa-miR-373-5p, hsa-miR-376a-5p, hsa-miR-377-5p, hsa-miR-378a-5p, hsa-miR-379-5p, hsa-miR-382-5p, hsa-miR-3922-5p, hsa-miR-3926, hsa-miR-3927-3p, hsa-miR-3929, hsa-miR-3972, hsa-miR-3978, hsa-miR-409-5p, hsa-miR-421, hsa-miR-423-3p, hsa-miR-423-5p, hsa-miR-424-5p, hsa-miR-4257,
hsa-miR-4265, hsa-miR-4267, hsa-miR-4271, hsa-miR-4278, hsa-miR-4282, hsa-miR-4291, hsa-miR-4296, hsa-miR-4302, hsa-miR-4322, hsa-miR-4421, hsa-miR-4424, hsa-miR-4428, hsa-miR-4433a-3p, hsa-miR-4433a-5p, hsa-miR-4435, hsa-miR-4438, hsa-miR-4445-5p, hsa-miR-4453, hsa-miR-4465, hsa-miR-4467, hsa-miR-4470, hsa-miR-4477a, hsa-miR-4478, hsa-miR-449a, hsa-miR-449b-5p,
hsa-miR-4520-2-3p, hsa-miR-4520-3p, hsa-miR-4524a-5p, hsa-miR-4524b-5p, hsa-miR-4529-3p, hsa-miR-4531, hsa-miR-4533, hsa-miR-4537, hsa-miR-4538, hsa-miR-455-3p, hsa-miR-4639-5p, hsa-miR-4641, hsa-miR-4649-3p, hsa-miR-4662a-3p, hsa-miR-4662a-5p, hsa-miR-4667-5p, hsa-miR-4668-5p, hsa-miR-4684-5p, hsa-miR-4690-5p, hsa-miR-4691-3p, hsa-miR-4695-5p, hsa-miR-4700-5p, hsa-miR-4701-5p, hsa-miR-4708-5p, hsa-miR-4709-3p,
hsa-miR-4709-5p, hsa-miR-4713-5p, hsa-miR-4716-3p, hsa-miR-4722-5p, hsa-miR-4725-3p, hsa-miR-4726-3p, hsa-miR-4728-5p, hsa-miR-4731-5p, hsa-miR-4735-3p, hsa-miR-4742-5p, hsa-miR-4747-5p, hsa-miR-4755-3p, hsa-miR-4763-5p, hsa-miR-4768-3p, hsa-miR-4770, hsa-miR-4778-5p, hsa-miR-4782-3p, hsa-miR-4786-5p, hsa-miR-4790-3p, hsa-miR-4793-5p, hsa-miR-4800-3p, hsa-miR-483-5p, hsa-miR-484, hsa-miR-485-5p, hsa-miR-486-3p,
hsa-miR-492, hsa-miR-495-5p, hsa-miR-497-5p, hsa-miR-5006-5p, hsa-miR-503-5p, hsa-miR-504-5p, hsa-miR-508-3p, hsa-miR-508-5p, hsa-miR-5089-5p, hsa-miR-5093, hsa-miR-510-3p, hsa-miR-516a-3p, hsa-miR-516b-3p, hsa-miR-5186, hsa-miR-5192, hsa-miR-5194, hsa-miR-5195-3p, hsa-miR-5196-3p, hsa-miR-5196-5p, hsa-miR-520a-5p, hsa-miR-522-3p, hsa-miR-525-5p, hsa-miR-532-3p, hsa-miR-545-3p, hsa-miR-548a-3p,
hsa-miR-548ac, hsa-miR-548ae-3p, hsa-miR-548ah-3p, hsa-miR-548aj-3p, hsa-miR-548am-3p, hsa-miR-548an, hsa-miR-548aq-3p, hsa-miR-548ar-3p, hsa-miR-548as-3p, hsa-miR-548au-3p, hsa-miR-548az-3p, hsa-miR-548bb-3p, hsa-miR-548c-3p, hsa-miR-548d-3p, hsa-miR-548e-3p, hsa-miR-548e-5p, hsa-miR-548f-3p, hsa-miR-548g-3p, hsa-miR-548h-3p, hsa-miR-548j-3p, hsa-miR-548n, hsa-miR-548s, hsa-miR-548x-3p, hsa-miR-548z, hsa-miR-550a-3-5p,
hsa-miR-550a-5p, hsa-miR-550b-2-5p, hsa-miR-550b-3p, hsa-miR-5589-5p, hsa-miR-562, hsa-miR-5692a, hsa-miR-5696, hsa-miR-5699-3p, hsa-miR-5702, hsa-miR-571, hsa-miR-579-3p, hsa-miR-580-5p, hsa-miR-582-5p, hsa-miR-588, hsa-miR-6086, hsa-miR-6088, hsa-miR-6124, hsa-miR-6134, hsa-miR-615-3p, hsa-miR-616-5p, hsa-miR-619-5p, hsa-miR-620, hsa-miR-625-5p, hsa-miR-627-5p, hsa-miR-629-3p,
hsa-miR-636, hsa-miR-642b-5p, hsa-miR-646, hsa-miR-6499-3p, hsa-miR-650, hsa-miR-6500-3p, hsa-miR-6501-3p, hsa-miR-6504-3p, hsa-miR-6506-5p, hsa-miR-6508-5p, hsa-miR-6509-5p, hsa-miR-651-3p, hsa-miR-6511a-5p, hsa-miR-6512-3p, hsa-miR-6514-3p, hsa-miR-6516-5p, hsa-miR-652-3p, hsa-miR-655-5p, hsa-miR-662, hsa-miR-664b-3p, hsa-miR-665, hsa-miR-670-5p, hsa-miR-6720-5p, hsa-miR-6732-3p, hsa-miR-6732-5p,
hsa-miR-6733-5p, hsa-miR-6734-5p, hsa-miR-6735-3p, hsa-miR-6736-3p, hsa-miR-6738-5p, hsa-miR-6739-5p, hsa-miR-6742-3p, hsa-miR-6746-5p, hsa-miR-6756-3p, hsa-miR-6763-5p, hsa-miR-6766-3p, hsa-miR-6771-3p, hsa-miR-6771-5p, hsa-miR-6780b-5p, hsa-miR-6783-3p, hsa-miR-6783-5p, hsa-miR-6785-5p, hsa-miR-6794-5p, hsa-miR-6805-5p, hsa-miR-6808-5p, hsa-miR-6811-3p, hsa-miR-6825-5p, hsa-miR-6831-5p, hsa-miR-6832-3p, hsa-miR-6838-5p,
hsa-miR-6840-3p, hsa-miR-6849-3p, hsa-miR-6851-5p, hsa-miR-6852-5p, hsa-miR-6864-3p, hsa-miR-6867-3p, hsa-miR-6867-5p, hsa-miR-6868-5p, hsa-miR-6880-5p, hsa-miR-6883-5p, hsa-miR-6884-5p, hsa-miR-6893-5p, hsa-miR-7-5p, hsa-miR-708-3p, hsa-miR-7106-5p, hsa-miR-7107-5p, hsa-miR-7114-5p, hsa-miR-7151-3p, hsa-miR-7155-3p, hsa-miR-7160-5p, hsa-miR-7162-5p, hsa-miR-744-5p, hsa-miR-760, hsa-miR-761, hsa-miR-765,
hsa-miR-766-3p, hsa-miR-766-5p, hsa-miR-769-5p, hsa-miR-7702, hsa-miR-7847-3p, hsa-miR-7850-5p, hsa-miR-7854-3p, hsa-miR-7977, hsa-miR-8055, hsa-miR-8067, hsa-miR-8073, hsa-miR-8081, hsa-miR-8089, hsa-miR-921, hsa-miR-922, hsa-miR-924, hsa-miR-92a-3p, hsa-miR-92b-3p, hsa-miR-93-5p, hsa-miR-937-5p, hsa-miR-939-3p, hsa-miR-939-5p, hsa-miR-940, hsa-miR-942-3p, hsa-miR-96-5p,
hsa-miR-99b-5p
